PMC7460640 F3
Homo sapiens, Enrichr library PFOCR Pathways 2023

Study: PMC7460640
Set type: genes read from a pathway figure of a published paper
Resource: https://pfocr.wikipathways.org/

Genes (9):
- STAT1 (signal transducer and activator of transcription 1)
- BCL2 (BCL2 apoptosis regulator)
- SMAD3 (SMAD family member 3)
- MAK (male germ cell associated kinase)
- BMP2 (bone morphogenetic protein 2)
- C3 (complement C3)
- SMAD2 (SMAD family member 2)
- RUNX2 (RUNX family transcription factor 2)
- MGP (matrix Gla protein)
